# deoxyribonucleotide catabolic process (GO:0009264)

Organism: Homo sapiens
Source: miEAA, GO Annotations indirect mature

microRNAs (27):
hsa-miR-130b-5p, hsa-miR-1470, hsa-miR-155-5p, hsa-miR-181a-5p, hsa-miR-192-5p, hsa-miR-1976, hsa-miR-215-5p, hsa-miR-222-3p, hsa-miR-26b-5p, hsa-miR-30a-5p, hsa-miR-3124-3p, hsa-miR-3667-3p, hsa-miR-4279, hsa-miR-4667-3p, hsa-miR-4722-3p, hsa-miR-4740-3p, hsa-miR-498-5p, hsa-miR-627-3p, hsa-miR-642a-5p, hsa-miR-6727-3p, hsa-miR-6734-3p, hsa-miR-6747-3p, hsa-miR-6778-3p, hsa-miR-6817-3p, hsa-miR-6868-3p,
hsa-miR-6873-3p, hsa-miR-7110-3p
